heat sensitivity: decreased (part 2 of 5)
Saccharomyces cerevisiae S288C, Saccharomyces Genome Database phenotype annotations

Sensitivity to temperatures that are higher than optimal growth temperature.

Genes whose perturbation gives this phenotype, continued:
- MRX1: null, systematic mutation set, elevated temperature, ramp temperature from ambient to 30 deg C immediately, hold 1 min at 30 deg C, ramp temperature from PMID:21814286
- POS5: null, systematic mutation set, elevated temperature, ramp temperature from ambient to 30 deg C immediately, hold 1 min at 30 deg C, ramp temperature from PMID:21814286
- REG2: null, systematic mutation set, elevated temperature, ramp temperature from ambient to 30 deg C immediately, hold 1 min at 30 deg C, ramp temperature from PMID:21814286
- PYC1 (pyruvate carboxylase 1): null, systematic mutation set, elevated temperature, ramp temperature from ambient to 30 deg C immediately, hold 1 min at 30 deg C, ramp temperature from PMID:21814286
- NGR1: null, systematic mutation set, elevated temperature, ramp temperature from ambient to 30 deg C immediately, hold 1 min at 30 deg C, ramp temperature from PMID:21814286
- YGL218W: null, systematic mutation set, elevated temperature, ramp temperature from ambient to 30 deg C immediately, hold 1 min at 30 deg C, ramp temperature from PMID:21814286
- CIR2: null, systematic mutation set, elevated temperature, ramp temperature from ambient to 30 deg C immediately, hold 1 min at 30 deg C, ramp temperature from PMID:21814286
- RPL33B: null, systematic mutation set, elevated temperature, ramp temperature from ambient to 30 deg C immediately, hold 1 min at 30 deg C, ramp temperature from PMID:21814286
- DFG16: null, systematic mutation set, elevated temperature, ramp temperature from ambient to 30 deg C immediately, hold 1 min at 30 deg C, ramp temperature from PMID:21814286
- TAH1: null, systematic mutation set, elevated temperature, ramp temperature from ambient to 30 deg C immediately, hold 1 min at 30 deg C, ramp temperature from PMID:21814286
- RPS11A (40S ribosomal protein uS17 RPS11A): null, systematic mutation set, elevated temperature, ramp temperature from ambient to 30 deg C immediately, hold 1 min at 30 deg C, ramp temperature from PMID:21814286
- ROY1: null, systematic mutation set, elevated temperature, ramp temperature from ambient to 30 deg C immediately, hold 1 min at 30 deg C, ramp temperature from PMID:21814286
- BNA3 (kynurenine--oxoglutarate transaminase): null, systematic mutation set, elevated temperature, ramp temperature from ambient to 30 deg C immediately, hold 1 min at 30 deg C, ramp temperature from PMID:21814286
- PHO86: null, systematic mutation set, elevated temperature, ramp temperature from ambient to 30 deg C immediately, hold 1 min at 30 deg C, ramp temperature from PMID:21814286
- AXL2: null, systematic mutation set, elevated temperature, ramp temperature from ambient to 30 deg C immediately, hold 1 min at 30 deg C, ramp temperature from PMID:21814286
- RPL9A (60S ribosomal protein uL6 RPL9A): null, systematic mutation set, elevated temperature, ramp temperature from ambient to 30 deg C immediately, hold 1 min at 30 deg C, ramp temperature from PMID:21814286
- SGT2: null, systematic mutation set, elevated temperature, ramp temperature from ambient to 30 deg C immediately, hold 1 min at 30 deg C, ramp temperature from PMID:21814286
- ERJ5: null, systematic mutation set, elevated temperature, ramp temperature from ambient to 30 deg C immediately, hold 1 min at 30 deg C, ramp temperature from PMID:21814286
- UTH1: null, classical genetics PMID:20070376
- YOR338W: null, systematic mutation set, elevated temperature, ramp temperature from ambient to 30 deg C immediately, hold 1 min at 30 deg C, ramp temperature from PMID:21814286
- LTE1: null, systematic mutation set, elevated temperature, ramp temperature from ambient to 30 deg C immediately, hold 1 min at 30 deg C, ramp temperature from PMID:21814286
- UPS1: null, systematic mutation set, elevated temperature, ramp temperature from ambient to 30 deg C immediately, hold 1 min at 30 deg C, ramp temperature from PMID:21814286
- NPY1: null, systematic mutation set, elevated temperature, ramp temperature from ambient to 30 deg C immediately, hold 1 min at 30 deg C, ramp temperature from PMID:21814286
- KAP122: null, systematic mutation set, elevated temperature, ramp temperature from ambient to 30 deg C immediately, hold 1 min at 30 deg C, ramp temperature from PMID:21814286
- RSB1: null, systematic mutation set, elevated temperature, ramp temperature from ambient to 30 deg C immediately, hold 1 min at 30 deg C, ramp temperature from PMID:21814286
- HXK1: null, systematic mutation set, elevated temperature, ramp temperature from ambient to 30 deg C immediately, hold 1 min at 30 deg C, ramp temperature from PMID:21814286
- RTG2: null, systematic mutation set, elevated temperature, ramp temperature from ambient to 30 deg C immediately, hold 1 min at 30 deg C, ramp temperature from PMID:21814286
- RGD3: null, systematic mutation set, elevated temperature, ramp temperature from ambient to 30 deg C immediately, hold 1 min at 30 deg C, ramp temperature from PMID:21814286
- VBA3: null, systematic mutation set, elevated temperature, ramp temperature from ambient to 30 deg C immediately, hold 1 min at 30 deg C, ramp temperature from PMID:21814286
- BUD2: null, systematic mutation set, elevated temperature, ramp temperature from ambient to 30 deg C immediately, hold 1 min at 30 deg C, ramp temperature from PMID:21814286
- CUE5 (ubiquitin-binding protein CUE5): null, systematic mutation set, elevated temperature, ramp temperature from ambient to 30 deg C immediately, hold 1 min at 30 deg C, ramp temperature from PMID:21814286
- STB5: null, systematic mutation set, elevated temperature, ramp temperature from ambient to 30 deg C immediately, hold 1 min at 30 deg C, ramp temperature from PMID:21814286
- YOR343C: null, systematic mutation set, elevated temperature, ramp temperature from ambient to 30 deg C immediately, hold 1 min at 30 deg C, ramp temperature from PMID:21814286
- HBT1: null, systematic mutation set, elevated temperature, ramp temperature from ambient to 30 deg C immediately, hold 1 min at 30 deg C, ramp temperature from PMID:21814286
- PRD1 (metalloendopeptidase): null, systematic mutation set, elevated temperature, ramp temperature from ambient to 30 deg C immediately, hold 1 min at 30 deg C, ramp temperature from PMID:21814286
- DBP3: null, systematic mutation set, elevated temperature, ramp temperature from ambient to 30 deg C immediately, hold 1 min at 30 deg C, ramp temperature from PMID:21814286
- MET10: null, systematic mutation set, elevated temperature, ramp temperature from ambient to 30 deg C immediately, hold 1 min at 30 deg C, ramp temperature from PMID:21814286
- UBC12: overexpression, classical genetics, elevated temperature (39°C) PMID:17090950
- YDL199C: null, systematic mutation set, elevated temperature, ramp temperature from ambient to 30 deg C immediately, hold 1 min at 30 deg C, ramp temperature from PMID:21814286
- TMA17: null, systematic mutation set, elevated temperature, ramp temperature from ambient to 30 deg C immediately, hold 1 min at 30 deg C, ramp temperature from PMID:21814286
- LYP1: null, systematic mutation set, elevated temperature, ramp temperature from ambient to 30 deg C immediately, hold 1 min at 30 deg C, ramp temperature from PMID:21814286
- SBH2: null, systematic mutation set, elevated temperature, ramp temperature from ambient to 30 deg C immediately, hold 1 min at 30 deg C, ramp temperature from PMID:21814286
- YMR027W: null, systematic mutation set, elevated temperature, ramp temperature from ambient to 30 deg C immediately, hold 1 min at 30 deg C, ramp temperature from PMID:21814286
- FLO10: null, systematic mutation set, elevated temperature, ramp temperature from ambient to 30 deg C immediately, hold 1 min at 30 deg C, ramp temperature from PMID:21814286
- TVP23: null, systematic mutation set, elevated temperature, ramp temperature from ambient to 30 deg C immediately, hold 1 min at 30 deg C, ramp temperature from PMID:21814286
- SNF1: overexpression, classical genetics, heat shock (53°C) PMID:32571355
- ENO1 (phosphopyruvate hydratase ENO1): null, systematic mutation set, elevated temperature, ramp temperature from ambient to 30 deg C immediately, hold 1 min at 30 deg C, ramp temperature from PMID:21814286; reduction of function, systematic mutation set, elevated temperature (39°C) PMID:34663920
- YDR541C: null, systematic mutation set, elevated temperature, ramp temperature from ambient to 30 deg C immediately, hold 1 min at 30 deg C, ramp temperature from PMID:21814286
- NFI1: null, systematic mutation set, elevated temperature, ramp temperature from ambient to 30 deg C immediately, hold 1 min at 30 deg C, ramp temperature from PMID:21814286
- RPL9B: null, systematic mutation set, elevated temperature, ramp temperature from ambient to 30 deg C immediately, hold 1 min at 30 deg C, ramp temperature from PMID:21814286
- MLO1: null, systematic mutation set, elevated temperature, ramp temperature from ambient to 30 deg C immediately, hold 1 min at 30 deg C, ramp temperature from PMID:21814286
- YBR232C: null, systematic mutation set, elevated temperature, ramp temperature from ambient to 30 deg C immediately, hold 1 min at 30 deg C, ramp temperature from PMID:21814286
- PTP2: null, systematic mutation set, elevated temperature, ramp temperature from ambient to 30 deg C immediately, hold 1 min at 30 deg C, ramp temperature from PMID:21814286
- RPS8A: null, systematic mutation set, elevated temperature, ramp temperature from ambient to 30 deg C immediately, hold 1 min at 30 deg C, ramp temperature from PMID:21814286
- WTM1: null, systematic mutation set, elevated temperature, ramp temperature from ambient to 30 deg C immediately, hold 1 min at 30 deg C, ramp temperature from PMID:21814286
- MRP8: null, systematic mutation set, elevated temperature, ramp temperature from ambient to 30 deg C immediately, hold 1 min at 30 deg C, ramp temperature from PMID:21814286
- LSC2: null, systematic mutation set, elevated temperature, ramp temperature from ambient to 30 deg C immediately, hold 1 min at 30 deg C, ramp temperature from PMID:21814286
- RPL23A (60S ribosomal protein uL14 RPL23A): null, systematic mutation set, elevated temperature, ramp temperature from ambient to 30 deg C immediately, hold 1 min at 30 deg C, ramp temperature from PMID:21814286
- TLG2: null, systematic mutation set, elevated temperature, ramp temperature from ambient to 30 deg C immediately, hold 1 min at 30 deg C, ramp temperature from PMID:21814286
- DPH6: null, systematic mutation set, elevated temperature, ramp temperature from ambient to 30 deg C immediately, hold 1 min at 30 deg C, ramp temperature from PMID:21814286
- RPS18B: null, systematic mutation set, elevated temperature, ramp temperature from ambient to 30 deg C immediately, hold 1 min at 30 deg C, ramp temperature from PMID:21814286
- ERP2: null, systematic mutation set, elevated temperature, ramp temperature from ambient to 30 deg C immediately, hold 1 min at 30 deg C, ramp temperature from PMID:21814286
- YML034C-A: null, systematic mutation set, elevated temperature, ramp temperature from ambient to 30 deg C immediately, hold 1 min at 30 deg C, ramp temperature from PMID:21814286
- LYS2: null, systematic mutation set, elevated temperature, ramp temperature from ambient to 30 deg C immediately, hold 1 min at 30 deg C, ramp temperature from PMID:21814286
- SHE2: null, systematic mutation set, elevated temperature, ramp temperature from ambient to 30 deg C immediately, hold 1 min at 30 deg C, ramp temperature from PMID:21814286
- BNA6: null, systematic mutation set, elevated temperature, ramp temperature from ambient to 30 deg C immediately, hold 1 min at 30 deg C, ramp temperature from PMID:21814286
- KTR3: null, systematic mutation set, elevated temperature, ramp temperature from ambient to 30 deg C immediately, hold 1 min at 30 deg C, ramp temperature from PMID:21814286
- RKM5: null, systematic mutation set, elevated temperature, ramp temperature from ambient to 30 deg C immediately, hold 1 min at 30 deg C, ramp temperature from PMID:21814286
- YGR151C: null, systematic mutation set, elevated temperature, ramp temperature from ambient to 30 deg C immediately, hold 1 min at 30 deg C, ramp temperature from PMID:21814286
- UBC4: overexpression, classical genetics, elevated temperature (39°C) PMID:17090950
- YCL002C: null, systematic mutation set, elevated temperature, ramp temperature from ambient to 30 deg C immediately, hold 1 min at 30 deg C, ramp temperature from PMID:21814286
- PAL1: null, systematic mutation set, elevated temperature, ramp temperature from ambient to 30 deg C immediately, hold 1 min at 30 deg C, ramp temperature from PMID:21814286
- REC8 (Rec8p): null, systematic mutation set, elevated temperature, ramp temperature from ambient to 30 deg C immediately, hold 1 min at 30 deg C, ramp temperature from PMID:21814286
- SFM1: null, systematic mutation set, elevated temperature, ramp temperature from ambient to 30 deg C immediately, hold 1 min at 30 deg C, ramp temperature from PMID:21814286
- SHH3 (protein SHH3): null, systematic mutation set, elevated temperature, ramp temperature from ambient to 30 deg C immediately, hold 1 min at 30 deg C, ramp temperature from PMID:21814286
- RCN1: null, systematic mutation set, elevated temperature, ramp temperature from ambient to 30 deg C immediately, hold 1 min at 30 deg C, ramp temperature from PMID:21814286; overexpression, classical genetics, elevated temperature (37°C) PMID:22093065
- EXP1: null, systematic mutation set, elevated temperature, ramp temperature from ambient to 30 deg C immediately, hold 1 min at 30 deg C, ramp temperature from PMID:21814286
- GTR1: null, systematic mutation set, elevated temperature, ramp temperature from ambient to 30 deg C immediately, hold 1 min at 30 deg C, ramp temperature from PMID:21814286
- KAR9: null, classical genetics, elevated temperature (32°C) PMID:23447703
- TML25: null, systematic mutation set, elevated temperature, ramp temperature from ambient to 30 deg C immediately, hold 1 min at 30 deg C, ramp temperature from PMID:21814286
- MGT1: null, systematic mutation set, elevated temperature, ramp temperature from ambient to 30 deg C immediately, hold 1 min at 30 deg C, ramp temperature from PMID:21814286
- YLR184W: null, systematic mutation set, elevated temperature, ramp temperature from ambient to 30 deg C immediately, hold 1 min at 30 deg C, ramp temperature from PMID:21814286
- SWC7: null, systematic mutation set, elevated temperature, ramp temperature from ambient to 30 deg C immediately, hold 1 min at 30 deg C, ramp temperature from PMID:21814286
- NGL2: null, systematic mutation set, elevated temperature, ramp temperature from ambient to 30 deg C immediately, hold 1 min at 30 deg C, ramp temperature from PMID:21814286
- YPC1: null, systematic mutation set, elevated temperature, ramp temperature from ambient to 30 deg C immediately, hold 1 min at 30 deg C, ramp temperature from PMID:21814286
- CSI1: null, systematic mutation set, elevated temperature, ramp temperature from ambient to 30 deg C immediately, hold 1 min at 30 deg C, ramp temperature from PMID:21814286
- SGM1: null, systematic mutation set, elevated temperature, ramp temperature from ambient to 30 deg C immediately, hold 1 min at 30 deg C, ramp temperature from PMID:21814286
- YML003W: null, systematic mutation set, elevated temperature, ramp temperature from ambient to 30 deg C immediately, hold 1 min at 30 deg C, ramp temperature from PMID:21814286
- CUE2: null, systematic mutation set, elevated temperature, ramp temperature from ambient to 30 deg C immediately, hold 1 min at 30 deg C, ramp temperature from PMID:21814286
- RDR1: null, systematic mutation set, elevated temperature, ramp temperature from ambient to 30 deg C immediately, hold 1 min at 30 deg C, ramp temperature from PMID:21814286
- ZRT2: null, systematic mutation set, elevated temperature, ramp temperature from ambient to 30 deg C immediately, hold 1 min at 30 deg C, ramp temperature from PMID:21814286
- SAK1: overexpression, classical genetics, heat shock, 53 °C (3min) PMID:35194654
- YOR050C: null, systematic mutation set, elevated temperature, ramp temperature from ambient to 30 deg C immediately, hold 1 min at 30 deg C, ramp temperature from PMID:21814286
- FLC3: null, systematic mutation set, elevated temperature, ramp temperature from ambient to 30 deg C immediately, hold 1 min at 30 deg C, ramp temperature from PMID:21814286
- MHP1: overexpression, systematic mutation set, elevated temperature (39°C), abrogates toxicity PMID:27693355
- RPS16A: null, systematic mutation set, elevated temperature, ramp temperature from ambient to 30 deg C immediately, hold 1 min at 30 deg C, ramp temperature from PMID:21814286
- UBC5: overexpression, classical genetics, elevated temperature (39°C) PMID:17090950
- ERG28 (Erg28p): null, systematic mutation set, elevated temperature, ramp temperature from ambient to 30 deg C immediately, hold 1 min at 30 deg C, ramp temperature from PMID:21814286
- YPL199C: null, systematic mutation set, elevated temperature, ramp temperature from ambient to 30 deg C immediately, hold 1 min at 30 deg C, ramp temperature from PMID:21814286
- HSP30: null, systematic mutation set, elevated temperature, ramp temperature from ambient to 30 deg C immediately, hold 1 min at 30 deg C, ramp temperature from PMID:21814286
- OM14: null, systematic mutation set, elevated temperature, ramp temperature from ambient to 30 deg C immediately, hold 1 min at 30 deg C, ramp temperature from PMID:21814286
- YBR220C: null, systematic mutation set, elevated temperature, ramp temperature from ambient to 30 deg C immediately, hold 1 min at 30 deg C, ramp temperature from PMID:21814286
- PRS3 (ribose phosphate diphosphokinase subunit PRS3): null, systematic mutation set, elevated temperature, ramp temperature from ambient to 30 deg C immediately, hold 1 min at 30 deg C, ramp temperature from PMID:21814286
- OSM1: null, systematic mutation set, elevated temperature, ramp temperature from ambient to 30 deg C immediately, hold 1 min at 30 deg C, ramp temperature from PMID:21814286
- SAF1: null, systematic mutation set, elevated temperature, ramp temperature from ambient to 30 deg C immediately, hold 1 min at 30 deg C, ramp temperature from PMID:21814286
- VPS21: null, systematic mutation set, elevated temperature, ramp temperature from ambient to 30 deg C immediately, hold 1 min at 30 deg C, ramp temperature from PMID:21814286
- ENV9: null, systematic mutation set, elevated temperature, ramp temperature from ambient to 30 deg C immediately, hold 1 min at 30 deg C, ramp temperature from PMID:21814286
- GEP7: null, systematic mutation set, elevated temperature, ramp temperature from ambient to 30 deg C immediately, hold 1 min at 30 deg C, ramp temperature from PMID:21814286
- YLL032C: null, systematic mutation set, elevated temperature, ramp temperature from ambient to 30 deg C immediately, hold 1 min at 30 deg C, ramp temperature from PMID:21814286
- YTA12: null, systematic mutation set, elevated temperature, ramp temperature from ambient to 30 deg C immediately, hold 1 min at 30 deg C, ramp temperature from PMID:21814286
- NNR2: null, systematic mutation set, elevated temperature, ramp temperature from ambient to 30 deg C immediately, hold 1 min at 30 deg C, ramp temperature from PMID:21814286
- GDH2: null, systematic mutation set, elevated temperature, ramp temperature from ambient to 30 deg C immediately, hold 1 min at 30 deg C, ramp temperature from PMID:21814286
- SRC1: null, systematic mutation set, elevated temperature, ramp temperature from ambient to 30 deg C immediately, hold 1 min at 30 deg C, ramp temperature from PMID:21814286
- CIT2 (citrate (Si)-synthase CIT2): null, systematic mutation set, elevated temperature, ramp temperature from ambient to 30 deg C immediately, hold 1 min at 30 deg C, ramp temperature from PMID:21814286; null, classical genetics, elevated temperature (40°C), increased relative growth at the elevated temperature of 40°C PMID:40076774
- THI72: null, systematic mutation set, elevated temperature, ramp temperature from ambient to 30 deg C immediately, hold 1 min at 30 deg C, ramp temperature from PMID:21814286
- RPL35B: null, systematic mutation set, elevated temperature, ramp temperature from ambient to 30 deg C immediately, hold 1 min at 30 deg C, ramp temperature from PMID:21814286
- AIT1: null, systematic mutation set, elevated temperature, ramp temperature from ambient to 30 deg C immediately, hold 1 min at 30 deg C, ramp temperature from PMID:21814286
- ENT1: null, systematic mutation set, elevated temperature, ramp temperature from ambient to 30 deg C immediately, hold 1 min at 30 deg C, ramp temperature from PMID:21814286
- LSB5: null, systematic mutation set, elevated temperature, ramp temperature from ambient to 30 deg C immediately, hold 1 min at 30 deg C, ramp temperature from PMID:21814286
- TDA4: null, systematic mutation set, elevated temperature, ramp temperature from ambient to 30 deg C immediately, hold 1 min at 30 deg C, ramp temperature from PMID:21814286
- YBR099C: null, systematic mutation set, elevated temperature, ramp temperature from ambient to 30 deg C immediately, hold 1 min at 30 deg C, ramp temperature from PMID:21814286
- SAT4 (serine/threonine protein kinase SAT4): null, systematic mutation set, elevated temperature, ramp temperature from ambient to 30 deg C immediately, hold 1 min at 30 deg C, ramp temperature from PMID:21814286
- GLK1: null, systematic mutation set, elevated temperature, ramp temperature from ambient to 30 deg C immediately, hold 1 min at 30 deg C, ramp temperature from PMID:21814286
- MGR1: null, systematic mutation set, elevated temperature, ramp temperature from ambient to 30 deg C immediately, hold 1 min at 30 deg C, ramp temperature from PMID:21814286
- RRT13: null, systematic mutation set, elevated temperature, ramp temperature from ambient to 30 deg C immediately, hold 1 min at 30 deg C, ramp temperature from PMID:21814286
- WHI5: null, systematic mutation set, elevated temperature, ramp temperature from ambient to 30 deg C immediately, hold 1 min at 30 deg C, ramp temperature from PMID:21814286
- RPL35A: null, systematic mutation set, elevated temperature, ramp temperature from ambient to 30 deg C immediately, hold 1 min at 30 deg C, ramp temperature from PMID:21814286
- BUD7: null, systematic mutation set, elevated temperature, ramp temperature from ambient to 30 deg C immediately, hold 1 min at 30 deg C, ramp temperature from PMID:21814286
- CYK3 (Cyk3p): null, systematic mutation set, elevated temperature, ramp temperature from ambient to 30 deg C immediately, hold 1 min at 30 deg C, ramp temperature from PMID:21814286
- GAL83: overexpression, classical genetics, heat shock (53°C) PMID:32571355
- APL5: null, systematic mutation set, elevated temperature, ramp temperature from ambient to 30 deg C immediately, hold 1 min at 30 deg C, ramp temperature from PMID:21814286
- UBC9: overexpression, classical genetics, elevated temperature (39°C) PMID:17090950
- OCA6: null, systematic mutation set, elevated temperature, ramp temperature from ambient to 30 deg C immediately, hold 1 min at 30 deg C, ramp temperature from PMID:21814286
- LEA1: null, systematic mutation set, elevated temperature, ramp temperature from ambient to 30 deg C immediately, hold 1 min at 30 deg C, ramp temperature from PMID:21814286
- KAR4: null, systematic mutation set, elevated temperature, ramp temperature from ambient to 30 deg C immediately, hold 1 min at 30 deg C, ramp temperature from PMID:21814286
- PUT1: null, systematic mutation set, elevated temperature, ramp temperature from ambient to 30 deg C immediately, hold 1 min at 30 deg C, ramp temperature from PMID:21814286
- IES4: null, systematic mutation set, elevated temperature, ramp temperature from ambient to 30 deg C immediately, hold 1 min at 30 deg C, ramp temperature from PMID:21814286
- NUP60: null, systematic mutation set, elevated temperature, ramp temperature from ambient to 30 deg C immediately, hold 1 min at 30 deg C, ramp temperature from PMID:21814286
- SMA2 (Sma2p): null, systematic mutation set, elevated temperature, ramp temperature from ambient to 30 deg C immediately, hold 1 min at 30 deg C, ramp temperature from PMID:21814286
- DMO2: null, systematic mutation set, elevated temperature, ramp temperature from ambient to 30 deg C immediately, hold 1 min at 30 deg C, ramp temperature from PMID:21814286
- YOR041C: null, systematic mutation set, elevated temperature, ramp temperature from ambient to 30 deg C immediately, hold 1 min at 30 deg C, ramp temperature from PMID:21814286
- RPL20B: null, systematic mutation set, elevated temperature, ramp temperature from ambient to 30 deg C immediately, hold 1 min at 30 deg C, ramp temperature from PMID:21814286
- BEM3: overexpression, systematic mutation set, elevated temperature (39°C), abrogates toxicity PMID:27693355
- IRC11: null, systematic mutation set, elevated temperature, ramp temperature from ambient to 30 deg C immediately, hold 1 min at 30 deg C, ramp temperature from PMID:21814286
- REV1: null, systematic mutation set, elevated temperature, ramp temperature from ambient to 30 deg C immediately, hold 1 min at 30 deg C, ramp temperature from PMID:21814286
- ATO2: null, systematic mutation set, elevated temperature, ramp temperature from ambient to 30 deg C immediately, hold 1 min at 30 deg C, ramp temperature from PMID:21814286
- RRT5: null, systematic mutation set, elevated temperature, ramp temperature from ambient to 30 deg C immediately, hold 1 min at 30 deg C, ramp temperature from PMID:21814286
- YER186C: null, systematic mutation set, elevated temperature, ramp temperature from ambient to 30 deg C immediately, hold 1 min at 30 deg C, ramp temperature from PMID:21814286
- SPA2: null, systematic mutation set, elevated temperature, ramp temperature from ambient to 30 deg C immediately, hold 1 min at 30 deg C, ramp temperature from PMID:21814286
- BIK1: null, systematic mutation set, elevated temperature, ramp temperature from ambient to 30 deg C immediately, hold 1 min at 30 deg C, ramp temperature from PMID:21814286
- SYC1: null, systematic mutation set, elevated temperature, ramp temperature from ambient to 30 deg C immediately, hold 1 min at 30 deg C, ramp temperature from PMID:21814286
- CUE1: null, systematic mutation set, elevated temperature, ramp temperature from ambient to 30 deg C immediately, hold 1 min at 30 deg C, ramp temperature from PMID:21814286
- ALD5 (aldehyde dehydrogenase (NAD(P)(+)) ALD5): null, systematic mutation set, elevated temperature, ramp temperature from ambient to 30 deg C immediately, hold 1 min at 30 deg C, ramp temperature from PMID:21814286
- RPA14: null, systematic mutation set, elevated temperature, ramp temperature from ambient to 30 deg C immediately, hold 1 min at 30 deg C, ramp temperature from PMID:21814286
- PTC7: null, systematic mutation set, elevated temperature, ramp temperature from ambient to 30 deg C immediately, hold 1 min at 30 deg C, ramp temperature from PMID:21814286
- ERG24: null, systematic mutation set, elevated temperature, ramp temperature from ambient to 30 deg C immediately, hold 1 min at 30 deg C, ramp temperature from PMID:21814286
- RPN13: null, systematic mutation set, elevated temperature, ramp temperature from ambient to 30 deg C immediately, hold 1 min at 30 deg C, ramp temperature from PMID:21814286
- WTM2: null, systematic mutation set, elevated temperature, ramp temperature from ambient to 30 deg C immediately, hold 1 min at 30 deg C, ramp temperature from PMID:21814286
- YMR007W: null, systematic mutation set, elevated temperature, ramp temperature from ambient to 30 deg C immediately, hold 1 min at 30 deg C, ramp temperature from PMID:21814286
- RPS11B (40S ribosomal protein uS17 RPS11B): null, systematic mutation set, elevated temperature, ramp temperature from ambient to 30 deg C immediately, hold 1 min at 30 deg C, ramp temperature from PMID:21814286
- SNX4: null, systematic mutation set, elevated temperature, ramp temperature from ambient to 30 deg C immediately, hold 1 min at 30 deg C, ramp temperature from PMID:21814286
- YOR053W: null, systematic mutation set, elevated temperature, ramp temperature from ambient to 30 deg C immediately, hold 1 min at 30 deg C, ramp temperature from PMID:21814286
- YOR333C: null, systematic mutation set, elevated temperature, ramp temperature from ambient to 30 deg C immediately, hold 1 min at 30 deg C, ramp temperature from PMID:21814286
- HIS2: null, systematic mutation set, elevated temperature, ramp temperature from ambient to 30 deg C immediately, hold 1 min at 30 deg C, ramp temperature from PMID:21814286
- RPL8B: null, systematic mutation set, elevated temperature, ramp temperature from ambient to 30 deg C immediately, hold 1 min at 30 deg C, ramp temperature from PMID:21814286
- AUS1: null, systematic mutation set, elevated temperature, ramp temperature from ambient to 30 deg C immediately, hold 1 min at 30 deg C, ramp temperature from PMID:21814286
- SPC110: overexpression, systematic mutation set, elevated temperature (39°C), abrogates toxicity PMID:27693355
- PRO1: null, systematic mutation set, elevated temperature, ramp temperature from ambient to 30 deg C immediately, hold 1 min at 30 deg C, ramp temperature from PMID:21814286
- YPK9: null, systematic mutation set, elevated temperature, ramp temperature from ambient to 30 deg C immediately, hold 1 min at 30 deg C, ramp temperature from PMID:21814286
- MTC2: null, systematic mutation set, elevated temperature, ramp temperature from ambient to 30 deg C immediately, hold 1 min at 30 deg C, ramp temperature from PMID:21814286
- TFB6: null, systematic mutation set, elevated temperature, ramp temperature from ambient to 30 deg C immediately, hold 1 min at 30 deg C, ramp temperature from PMID:21814286
- PDR10: null, systematic mutation set, elevated temperature, ramp temperature from ambient to 30 deg C immediately, hold 1 min at 30 deg C, ramp temperature from PMID:21814286
- STE3: null, systematic mutation set, elevated temperature, ramp temperature from ambient to 30 deg C immediately, hold 1 min at 30 deg C, ramp temperature from PMID:21814286
- YDL109C: null, systematic mutation set, elevated temperature, ramp temperature from ambient to 30 deg C immediately, hold 1 min at 30 deg C, ramp temperature from PMID:21814286
